renal glomerulus hypertrophy
Mus musculus (genes given as human orthologs), Harmonizome dataset MPO Gene-Phenotype Associations

increase in the bulk size of the capillary loops of the kidney that normally function as a filtration unit, due to cell enlargement (Mammalian Phenotype Ontology, MP_0011294)

Link: http://www.informatics.jax.org/searches/Phat.cgi?id=MP:0011294
Set type: phenotype
Association: gene-phenotype associations from phenotyping studies of knockout mice
Measurement: association by various assays depending on phenotype

Genes (20):
- BAG6 (BAG cochaperone 6)
- BCL2 (BCL2 apoptosis regulator)
- CD2AP (CD2 associated protein)
- CEBPB (CCAAT enhancer binding protein beta)
- CRIM1 (cysteine rich transmembrane BMP regulator 1)
- E2F2 (E2F transcription factor 2)
- ESR1 (estrogen receptor 1)
- FAS (Fas cell surface death receptor)
- GDNF (glial cell derived neurotrophic factor)
- GNE (glucosamine (UDP-N-acetyl)-2-epimerase/N-acetylmannosamine kinase)
- GOLM1 (golgi membrane protein 1)
- LEP (leptin)
- LYN (LYN proto-oncogene, Src family tyrosine kinase)
- MPV17 (mitochondrial inner membrane protein MPV17)
- NOS3 (nitric oxide synthase 3)
- NPHS2 (NPHS2 stomatin family member, podocin)
- PGAP3 (post-GPI attachment to proteins phospholipase 3)
- PTGS2 (prostaglandin-endoperoxide synthase 2)
- REN (renin)
- VEGFA (vascular endothelial growth factor A)
